Organism: Saccharomyces cerevisiae S288C
Source: Saccharomyces Genome Database phenotype annotations

Genes whose perturbation gives this phenotype (1):
- ERG28 (Erg28p): null, classical genetics PMID:11160377

Phenotype: chemical compound accumulation: abnormal (sterol)
Parent terms: is a chemical compound accumulation: abnormal
